# molecular_function

Organism: Gallus gallus
Source: Gene Ontology annotations
Aspect: molecular function
Further genes annotated only to more specific terms: 12847
Evidence codes: ND no data

A molecular process that can be carried out by the action of a single macromolecular machine, usually via direct physical interactions with other molecular entities. Function in this sense denotes an action, or activity, that a gene product (or a complex) performs.

Genes annotated directly: enables, ND (10):
- CDPF1 (cysteine rich DPF motif domain containing 1)
- HCRT (hypocretin neuropeptide precursor)
- MUSTN1 (musculoskeletal, embryonic nuclear protein 1)
- MYCT1 (myc target 1)
- MYD88 (MYD88 innate immune signal transduction adaptor)
- OAF (out at first homolog)
- SMPX (small muscle protein X)
- SPERT (spermatid associated)
- ST7L (suppression of tumorigenicity 7 like)
- TMEM258 (transmembrane protein 258)

Identifier: GO:0003674
Synonyms: molecular function
Child terms with annotated genes: cytoskeletal motor activity (98); catalytic activity (4865); signal sequence receptor activity (12); structural molecule activity (645); transporter activity (1024); binding (8659); electron transfer activity (40); antioxidant activity (50); cargo receptor activity (60); protein folding chaperone (52); translation regulator activity (35); molecular transducer activity (1167); molecular adaptor activity (784); molecular function regulator activity (1674); molecular carrier activity (215); transcription regulator activity (1226); general transcription initiation factor activity (32); molecular sequestering activity (57); fusogenic activity (27); ATP-dependent activity (490); RNA folding chaperone (4); protein-containing complex destabilizing activity (10); protein-containing complex stabilizing activity (8); pore-forming activity (2); membrane destabilizing activity (4); molecular tag activity (8); membrane bending activity (3); translation factor activity (66)
